YY1 (YY1 transcription factor)
Homo sapiens, ChEA3 tissue library, upper GI

Content: genes co-expressed with the factor in samples of this tissue

Co-expressed genes (300):
PPP1R2P4, ADGRF3, ARMC12, DNM1P34, CTD-2213F21.1, RLBP1, ST13P21, CDH19, OR7E104P, TMEM132C, RTP4, RPS2P4, EGFLAM, RP11-56B16.2, C9, RP11-638L3.4, EIF4A1P2, RPS3AP42, GFOD1, RP11-228M15.1, RBL1, GLUD1P3, RANBP6, AMFR, ARHGEF1,
TRPC4, MNT, LRRC45, PTEN, MYCN, TLE3, EXOC8, SETP5, EDEM1, TXNDC16, EMP2, ARHGEF26, ING5, MPZ, COLQ, MTA2, MRGPRF, FAP, NEURL3, IRF2BPL, TIPE3, UCK2, GDF7, TULP4, PZP2P,
ZNF710, AC006014.8, RPS4XP16, TMEM144, CDH16, GIGYF1, EXTL3, ADAM17, BRI3BP, RPL21P1, ZBTB20, CTC-281F24.5, TMEM106B, MAVS, ACAP3, UGT2B11, USP28, U91328.2, BTK, RIMBP3, C1QTNF9B, TBC1D2B, CYP2D6, AGO1, MSX1,
RP11-177C12.1, TERF1P4, H3-7, ADH6, ST3GAL6, PTPDC1, CASTOR2, HRNR, THAP10, AGO2, SBF1, VDAC1P8, ASB15, RIMBP3B, SLC2A4, ASIC3, SULT1A1, KPNB1, SIGLEC1, CUL9, RP4-576H24.2, USF1, ZRANB1, SCAND2P, PPARA,
TRIM25, H2BC17, CDR2L, BRWD1, SACK1F, SASS6, IL2RB, KLF13, MYOG, C20orf204, RP11-93O17.2, SPPL2B, CDC42SE1, RPSAP55, PCNX2, GPR83, RP11-451G4.2, LYPD4, ITCH, HS6ST1P1, NOP53, SMIM5, TFCP2L1, RP11-154D6.2, ZNF70,
SAP30L, CTD-2299E8.1, PLA2R1, TRIM41, SENP5, UST, GDAP2, GRIN2A, UBE2W, HS3ST1, ARAP1, GUCY2D, INCENP, LRRTM4, AC000367.1, PCDHGA10, RP11-354K4.1, ZC3HAV1, ACKR5, PDXK, PLXNA1, THUMPD1, NPM1P14, GCNT4, OLFML2A,
OR9Q1, FAM86B1, KAT7, NEK8, FGF8, RP11-358L22.2, NKX2-8, VDR, LCK, CPEB1, MIA2, WDR43, CIC, RP11-480O10.2, ASAP1, ADGRE1, SMURF2, TTC19, AVL9, DIP2C-AS1, PRMT3, NMD3, ARID3A, ZNF26, ADRB2,
TNRC6B, RP11-617J18.1, RAD54L2, ZNF81, SYT14, SLC3A1, RPL3, CYP4F11, SDC3, MAFG, CSNK1G1, NTNG1, TEPSIN, OSBPL6, GTF2IP13, DPP9, APOOL, KCNC2, RP11-490H24.5, CEMIP, MTND5P2, SPATA4, TAS1R3, DCD, RP11-628J14.1,
ERLEC1P1, SIX3, ZFAT, IRAK3, ZNF395, BLTP2, PITPNM2, MSNP1, DUX4L26, RNF26, FADS3, SHKBP1, CTBP2P8, BACH2, ME2, DNAJC5, RP11-179A10.2, NR6A1, C22orf23, RIC8B, PRADC1, LTBR, SLC13A5, KAZN, CLIC3,
PRKAB2, RP11-311D14.1, COL20A1, SHC3, FUNDC2P2, ZNF688, PRCP, CAMTA2, RYR1, HNRNPM, SCIN, HLA-G, SRGAP1, H2AC17, MIXL1, MAEA, YIPF4, DKC1, CDIN1, HTT, EFR3B, AC006509.7, TRABD2A, PTGES3P1, EYA1,
PLEKHA3, SERINC4, MAST4, NSD1, EWSR1, WIPF3, CLCP2, SLC60A2P1, MYBPC3, GS1-124K5.10, CENPCP1, UBAP2L, OGFRL1, ATAD3C, TPH1, DOCK11P1, MSR1, XXBAC-BPG111L9.8, TTLL11, PHB1, TTC39C, FASTKD4, HMGN1P36, AC003682.17, CICP14,
ABCF2P1, BZW1, SHOX, P2RY2, LTB4R, AC009506.2, CH17-39B16.2, DENND10P1, RP11-290O12.1, GPM6A, SPATA31H1, MAP3K9, WDR81, RP5-994D16.11, NCR3LG1, GANC, HOXB1, RP5-928E24.4, MAFF, ADCY3, ZNF35, PPIAP22, SBNO1, LCOR, CERK
